# familial restrictive cardiomyopathy 3

Organism: Rattus norvegicus
Source: Rat Genome Database disease ontology annotations
Evidence codes: ISO sequence orthology

A restrictive cardiomyopathy that has material basis in heterozygous mutation in the TNNT2 gene on chromosome 1q32.1.

Genes annotated directly (1):
- Tnnt2 (troponin T2, cardiac type): ISO from CTD; ISO from OMIM; ISO from ClinVar PMID:10085122

Identifier: DOID:0111427
Synonyms: RCM3; restrictive cardiomyopathy 3
Parent terms: is a restrictive cardiomyopathy
